Organism: Rattus norvegicus
Source: Alliance of Genome Resources disease annotations
Evidence codes: IEA electronic annotation

Associated genes (1):
- Mybpc3 (myosin binding protein C3): implicated via orthology, IEA based on MYBPC3 (Hsa), Mybpc3 (Mmu)

Disease: hypertrophic cardiomyopathy 4
A familial hypertrophic cardiomyopathy that has material basis in heterozygous, homozygous, or compound heterozygous mutation in the gene encoding cardiac myosin-binding protein C (MYBPC3) on chromosome 11p11.
Identifier: DOID:0110310
Synonyms: CMH4; familial hypertrophic cardiomyopathy 4
Parent terms: is a familial hypertrophic cardiomyopathy
